urea cycle
Homo sapiens, HumanCyc, ConsensusPathDB

Genes (6):
ARG1, ARG2, ASL, ASS1, CPS1, OTC
